GO term: neuronal dense core vesicle membrane
Species: Homo sapiens
Database: Gene Ontology annotations
Description: The lipid bilayer surrounding a neuronal dense core vesicle.
Identifier: GO:0099012
Parent terms: is a dense core granule membrane; part of neuronal dense core vesicle
Aspect: cellular component
Evidence codes: IEA electronic annotation

Genes annotated directly (4):
- CADPS (calcium dependent secretion activator): located in, IEA
- KIF1A (kinesin family member 1A): located in, IEA
- SYT4 (synaptotagmin 4): is active in, IEA | located in, IEA
- SYT5 (synaptotagmin 5): is active in, IEA
